# mitochondrial outer membrane translocase complex (GO:0005742)

Organism: Mus musculus
Source: miEAA, GO Annotations indirect mature

microRNAs (11):
mmu-miR-149-5p, mmu-miR-26a-5p, mmu-miR-30a-5p, mmu-miR-30b-5p, mmu-miR-30c-5p, mmu-miR-30d-5p, mmu-miR-30e-5p, mmu-miR-362-5p, mmu-miR-384-5p, mmu-miR-425-5p, mmu-miR-758-3p
